# RNF2

Organism: Homo sapiens
Source: Enrichr library Transcription Factor PPIs
Set type: proteins that physically interact with the named protein or belong to its complex

Genes (175):
MAPKAPK3, LCP1, HDAC1, CBX2, WDR18, SIAH1, UBE2H, MBTD1, KDM2B, UBE2D3, PCGF2, HP1BP3, PCGF5, RUVBL2, MED24, SMARCA5, UBE2E2, RYBP, BRD8, PHF14, TERF1, PHC2, KDM1A, SKP1, YAF2,
KDM6A, RUNX1, MED17, UBE2K, H3-4, OTUD6A, DCAF7, CSNK2A1, SALL4, UBE2D2, RBBP7, USP7, VCP, CCNC, MED14, PGP, ACTB, H2AC20, MORF4L1, HMG20A, TRAF4, CHFR, PPP2CA, PSMC4, PZP,
PHC3, PHB1, SUZ12, CSNK2A2, MAX, PHC1, ABCB1, PPARGC1A, PCGF3, SMARCB1, CLAM, PAXIP1, MATR3, YY2, TFDP1, EED, HMG20B, CDC73, NPM2, EZH2, CBX7, WDR5, UBD, AUTS2, EP400,
TP53, SCML2, FBRSL1, H2AC18, OGT, UBE3A, CBX4, UBE2W, MGA, ZFP42, RBM39, MBD1, EHMT1, ESRRB, E2F6, RNF5, NCOA6, PALLD, CBFB, PCGF6, CASP9, CBX3, MTA1, COIL, UBE2E3,
CBX8, L3MBTL2, NANOG, BCOR, THOC6, CENPV, RBBP4, POLR2A, UBE2V2, SETDB1, PCGF1, CASP3, CBX6, UBE2E1, CTBP2, H4C16, FBRS, TFCP2, PHF21A, SSX2, EPC1, RING1, MED4, REST, USP11,
SCMH1, NOTCH1, TFCP2L1, UBE2V1, SUMO2, UBE2D4, MED23, H2AX, UBE2L3, ATF7IP, HSPA8, ZBTB33, UBE2J1, KAT8, TRRAP, BCORL1, MLLT1, XRCC5, SGO2, RNPC3, TBL1XR1, UBC, EPC2, H2AC25, BMI1,
ACTG1, ACTL6A, RBBP5, CENPA, KDM5C, MED15, POU5F1, UBE2U, UBE2D1, DNAJC2, DMAP1, TAF15, MYBBP1A, RFX1, SMURF2, CDKN2A, TRIM8, ASH2L, ACTBL2, CSNK2B, SPATA24, HDAC2, SCML1, TOX4, MDM2
